# GSK336735A

Organism: Homo sapiens
Source: Probes & Drugs

Targets (14):
- FYN (FYN proto-oncogene, Src family tyrosine kinase): inhibitor; biochemical pActivity 5.94
- TNK1 (tyrosine kinase non receptor 1): inhibitor; biochemical pActivity 6.32
- HCK (HCK proto-oncogene, Src family tyrosine kinase): inhibitor; biochemical pActivity 6.36
- ABL2 (ABL proto-oncogene 2, non-receptor tyrosine kinase): inhibitor; biochemical pActivity 6.2
- CSK (C-terminal Src kinase): inhibitor; biochemical pActivity 5.91
- AURKB (aurora kinase B): inhibitor; biochemical pActivity 5.9
- LCK (LCK proto-oncogene, Src family tyrosine kinase): inhibitor; biochemical pActivity 6.26
- YES1 (YES proto-oncogene 1, Src family tyrosine kinase): inhibitor; biochemical pActivity 6.45
- DDR1 (discoidin domain receptor tyrosine kinase 1): inhibitor; biochemical pActivity 5.8
- LYN (LYN proto-oncogene, Src family tyrosine kinase): inhibitor; biochemical pActivity 6.14
- RET (ret proto-oncogene): inhibitor; biochemical pActivity 6.71
- RIPK3 (receptor interacting serine/threonine kinase 3): inhibitor; biochemical pActivity 6.14
- EGFR (epidermal growth factor receptor): inhibitor; biochemical pActivity 5.82
- BTK (Bruton tyrosine kinase): inhibitor; biochemical pActivity 6.12
